# liver (part 4 of 5)

Organism: Sus scrofa
Source: TISSUES (Jensen lab), experiments channel; confidence from 1 to 5
Aspect: BrendaTissueOBO

1: A large very vascular glandular organ of vertebrates that secretes bile and causes important changes in many of the substances contained in the blood (as by converting sugars into glycogen which it stores up until required and by forming urea). 2: Any of various large compound glands associated with the digestive tract of invertebrate animals and probably concerned with the secretion of digestive enzymes.

Genes annotated directly: confidence 1, Aarhus; Array | confidence 2, FAANG, continued:
- HNRNPDL (heterogeneous nuclear ribonucleoprotein D like)
- IL33 (interleukin 33)
- IRF2 (interferon regulatory factor 2)
- JCHAIN (joining chain of multimeric IgA and IgM)
- KCNJ8 (potassium inwardly rectifying channel subfamily J member 8)
- KLF9 (KLF transcription factor 9)
- KLHDC2 (kelch domain containing 2)
- LAMTOR3 (late endosomal/lysosomal adaptor, MAPK and MTOR activator 3)
- LIAS (lipoic acid synthetase)
- LIN7C (lin-7 homolog C, crumbs cell polarity complex component)
- LIPG (lipase G, endothelial type)
- LOC100127131 (tubulin alpha-1C chain)
- LOC100522887 (caspase-13)
- LOC100737265 (small ubiquitin-related modifier 1-like)
- LRRN3 (leucine rich repeat neuronal 3)
- LTA4H (leukotriene A4 hydrolase)
- LYVE1 (lymphatic vessel endothelial hyaluronan receptor 1)
- MICU1 (mitochondrial calcium uptake 1)
- MOSPD3 (motile sperm domain containing 3)
- MRPL10 (mitochondrial ribosomal protein L10)
- MRPL48 (mitochondrial ribosomal protein L48)
- MRPS2 (mitochondrial ribosomal protein S2)
- MRRF (mitochondrial ribosome recycling factor)
- NCK1 (NCK adaptor protein 1)
- NFYC (nuclear transcription factor Y subunit gamma)
- NME6 (NME/NM23 nucleoside diphosphate kinase 6)
- NMT1 (N-myristoyltransferase 1)
- NR1D2 (nuclear receptor subfamily 1 group D member 2)
- NR5A2 (nuclear receptor subfamily 5 group A member 2)
- NSFL1C (NSFL1 cofactor)
- ORMDL1 (ORMDL sphingolipid biosynthesis regulator 1)
- PAFAH1B2 (platelet activating factor acetylhydrolase 1b catalytic subunit 2)
- PALMD (palmdelphin)
- PCM1 (pericentriolar material 1)
- PDE6D (phosphodiesterase 6D)
- PHF11 (PHD finger protein 11)
- PIGP (phosphatidylinositol glycan anchor biosynthesis class P)
- PIM1 (Pim-1 proto-oncogene, serine/threonine kinase)
- PNPLA2 (patatin like phospholipase domain containing 2)
- POMT1 (protein O-mannosyltransferase 1)
- PPIH (peptidylprolyl isomerase H)
- PPIL3 (peptidylprolyl isomerase like 3)
- PPP6C (protein phosphatase 6 catalytic subunit)
- PPP6R3 (protein phosphatase 6 regulatory subunit 3)
- PRKAG1 (protein kinase AMP-activated non-catalytic subunit gamma 1)
- PSMD12 (proteasome 26S subunit, non-ATPase 12)
- RBM5 (RNA binding motif protein 5)
- RIPK2 (receptor interacting serine/threonine kinase 2)
- SCFD1 (sec1 family domain containing 1)
- SEC23B (SEC23 homolog B, COPII coat complex component)
- SECISBP2L (SECIS binding protein 2 like)
- SFT2D1 (SFT2 domain containing 1)
- SHISA5 (shisa family member 5)
- SLC25A25 (solute carrier family 25 member 25)
- SLC25A28 (solute carrier family 25 member 28)
- SLC25A38 (solute carrier family 25 member 38)
- SMAP2 (small ArfGAP2)
- SNRPA (small nuclear ribonucleoprotein polypeptide A)
- SPARCL1 (SPARC like 1)
- SPPL2A (signal peptide peptidase like 2A)
- SRP9 (signal recognition particle 9)
- ST6GALNAC2 (ST6 N-acetylgalactosaminide alpha-2,6-sialyltransferase 2)
- STK16 (serine/threonine kinase 16)
- SUCO (SUN domain containing ossification factor)
- TGDS (TDP-glucose 4,6-dehydratase)
- TIAL1 (TIA1 cytotoxic granule associated RNA binding protein like 1)
- TIMP2 (TIMP metallopeptidase inhibitor 2)
- TMEM254 (transmembrane protein 254)
- TUBG2 (tubulin gamma 2)
- UFD1 (ubiquitin recognition factor in ER associated degradation 1)
- UFSP2 (UFM1 specific peptidase 2)
- UROD (uroporphyrinogen decarboxylase)
- USF1 (upstream transcription factor 1)
- USP10 (ubiquitin specific peptidase 10)
- UTP11 (UTP11 small subunit processome component)
- WASHC4 (WASH complex subunit 4)
- WBP11 (WW domain binding protein 11)
- ZC3H15 (zinc finger CCCH-type containing 15)

Genes annotated directly: confidence 1, Aarhus | confidence 2, FAANG (47):
- TMEM106C (transmembrane protein 106C)
- MIX23 (mitochondrial matrix import factor 23)
- CCNL1 (cyclin L1)
- MTX2 (metaxin 2)
- C9orf78
- LOC100518109 (glycine N-acyltransferase)
- A0A287BKK9_PIG
- TMEM171 (transmembrane protein 171)
- PPP1R14A (protein phosphatase 1 regulatory inhibitor subunit 14A)
- TARS2 (threonyl-tRNA synthetase 2, mitochondrial)
- NENF (neudesin neurotrophic factor)
- IFITM1 (interferon-induced transmembrane protein 1)
- MAGOH (mago homolog, exon junction complex subunit)
- RAB24 (RAB24, member RAS oncogene family)
- GSTM3 (glutathione S-transferase mu 3)
- MRPL9 (mitochondrial ribosomal protein L9)
- MRPS9 (mitochondrial ribosomal protein S9)
- PLIN5 (perilipin 5)
- PDCD10 (programmed cell death 10)
- FOS (Fos proto-oncogene, AP-1 transcription factor subunit)
- SH3GL1 (SH3 domain containing GRB2 like 1, endophilin A2)
- SLC22A9
- TECTA (tectorin alpha)
- IL18 (interleukin 18)
- FLVCR2 (FLVCR heme transporter 2)
- EAF1 (ELL associated factor 1)
- LYPLA2 (lysophospholipase 2)
- JUNB (JunB proto-oncogene, AP-1 transcription factor subunit)
- CSE1L (chromosome segregation 1 like)
- SNRNP27 (small nuclear ribonucleoprotein U4/U6.U5 subunit 27)
- NUDT15 (nudix hydrolase 15)
- ELP4 (elongator acetyltransferase complex subunit 4)
- MSMB (microseminoprotein beta)
- ZNF638 (zinc finger protein 638)
- OTUB1 (OTU deubiquitinase, ubiquitin aldehyde binding 1)
- PRG4 (proteoglycan 4)
- A0A286ZNZ8_PIG
- SEPTIN4 (septin 4)
- LOC100739663 (metallothionein-1C)
- COX19 (cytochrome c oxidase assembly factor COX19)
- H1-0 (H1.0 linker histone)
- SPRYD3 (SPRY domain containing 3)
- LGALS1 (galectin 1)
- CIRSR (corepressor of RBPJ and splicing regulator)
- MFSD2A (MFSD2 lysolipid transporter A, lysophospholipid)
- EGR1 (early growth response 1)
- LCN2 (lipocalin 2)

Genes annotated directly: confidence 2, Aarhus; FAANG | confidence 0, Array (208):
SF3B6, SLA-DMB, OAT, LMNA, SHB, MRPS27, MRPL2, PTPA, SPR, MRPL22, C7orf50, SELENOS, SAR1B, COPS9, MGST2, NUDCD3, CASP6, NECTIN2, NDUFA3, BUD31, TAF10, COA4, SUMF1, PEF1, EIF3M,
NDUFS7, ACBD6, CXCL10, RILP, A0A480RQR3_PIG, PSMA5, ALDH1B1, PSMD9, ARPC3, RBM42, NR1H2, BCAP29, APIP, SNRPE, PRPF31, HYPK, MAP1LC3A, TBCB, DGKZ, BBLN, POLR2H, MAT2B, TNFAIP1, MLX, FOXA3,
MSRB2, NCLN, RPS19, DNAJC7, ID1, DPM2, LSM3, EGLN2, CD247, LETM1, PFDN2, CDIP1, STK25, SERTAD1, MRPS28, BOLA1, FLOT2, PPID, MRPS7, PRMT1, UBE2B, BET1, ISOC2, RHOD, ADI1,
TEN1, PSMA2, COMMD3, TMEM38B, ETHE1, MRPL28, ATP5MG, AKT2, MRPL43, SERINC2, MRPS14, IL11RA, PRMT7, SELENOK, IMP3, NDUFS5, TTC38, CAPRIN1, JPT1, C2orf72, LOC100522130, MRPS11, RTRAF, EIF1B, TMEM82,
SEC13, GRPEL1, NDUFA8, CXXC5, BLVRB, CTSL, GON7, SCAND1, HMGN3, PRADC1, A0A5G2RCA9_PIG, STOML2, RAF1, MRPL24, YKT6, SDC1, PCID2, ATP5ME, EIF4E2, MTX1, GSDMD, SARNP, WBP2, SEPTIN9, C19orf12,
PSMG4, BLVRA, NPLOC4, TBC1D17, DEFB1, RAB17, URM1, BUD23, GLRX3, CRELD2, UBE2J2, RWDD1, SELENOT, NUDT5, TOMM40, TMEM208, RTF2, NEU1, C20orf27, VTI1B, LOC100524873, SNRPD3, AMIGO3, FAM20C, NDUFA10,
PLGRKT, DYM, TFPI2, USF2, PTGES3, DDRGK1, CHST13, PSMC6, SELENOM, GNPNAT1, NOAZFP, SEC61G, BCCIP, TIMM8B, TNIP1, C6H19orf33, SNRPC, DNAJC19, NUDC, SSU72, LAMTOR2, LLPH, AP2S1, PSMD14, TNK2,
CDK2AP1, BOD1, PFDN6, LOC100157017, SSRP1, VDAC1, WDR77, DAZAP1, RPL26L1, PCMT1, STIP1, NXT1, TIMM10B, FECH, SDHD, HOMER2, PEX3, LAPTM5, FXYD2, PCNP, TSR3, UBE2V1, NDUFB1, CD2BP2, AAMDC,
LOC100520401, TPRG1L, CHMP1A, COASY, NDUFB5, DBNL, TARS1, ZNF428

Genes annotated directly: confidence 2, Array (27):
CYP2A19, MIR107, ATP8, GGN, MATN4, IKZF3, ssc-miR-181d-5p, ATP5MC2, LOC102164863, LOC100158121-2, MGA, TMEM229B, ANKRD52, PON2, RPSA, LOC100154071, ssc-miR-499-5p, BTD, SCML1, MIR328, TMEM45A, LRRC15, LOC100515554, GABARAP, CNGB1,
MIR210, ZBTB20

Genes annotated directly: confidence 0, FAANG (383):
A0A287A2Y2_PIG A0A287A642_PIG A0A5G2QHM0_PIG ABCA8 ACD ACKR1 ACRBP ADAMDEC1 ADAMTS1 ADCY3 ADCY4 ADCY7 ADSS1 AHSA2 AHSP AMBN ANGPT1 ANKRD1 ANKRD24 ANKRD37 ANKRD66 ANXA9 APBB1 APOBR AQP3
ARHGAP23 ARHGAP26 ARL13B ATP6V1G3 B4GALT6 BATF2 BCAS1 BCL2L12 BCL2L15 BPIFC BRSK1 BSPH1 BTNL9 C11orf74 C11orf97 C12orf50 C12orf54 C15orf48 C19orf38 C1orf54 C21orf62 C5orf49 CACNB3 CAD CAPSL
CASTOR2 CBLC CCDC122 CCDC150 CCDC18 CCDC191 CCDC9B CCM2L CCN6 CD209 CD5 CDA CDC42BPG CDX2 CENPP CEP131 CEP152 CEP162 CEP57L1 CFAP119 CFAP299 CGREF1 CHAF1A CIMIP2B CLCN2
CLHC1 CLIP3 COL16A1 COL5A3 COMMD6 COMP CPAP CPT1C CRIP3 CRISP2 CRLF1 CSRP3 CST9L CXCL2 CYB5R5 CYSLTR2 DAGLB DAPP1 DBNDD1 DEFB115 DHRS7C DKK3 DNAJC6 DOP1B DRC8
DSTYK DUSP15 DYNC2I1 ECRG4 EDDM3B EDN1 EGR2 EMB EML1 EPB41L4A EPHX3 ERCC2 ERI1 EXOC3 EZH2 F1RKN1_PIG F1RM58_PIG F1RMA5_PIG F1SAZ0_PIG F1SMH2_PIG F1STC2_PIG FAAP24 FAM131A FAM161A FAM162B
FAM171B FAM216A FBLIM1 FBXL7 FBXO5 FBXW7 FBXW9 FER FGF1 FILIP1 FLYWCH2 FMNL3 FOXJ2 FOXRED2 FRMPD1 FUZ GATA2 GCFC2 GEM GEMIN7 GINS3 GLT8D2 GRIK4 GSAP GSTO2
GZMK HACD1 HAUS4 HAUS5 HES4 HESX1 HIGD1B HOXA5 HS3ST1 HSPB9 HTR7 I3LCT9_PIG I3LDX9_PIG ID3 IFNLR1 IFT74 IL10 IL13 IL34 IL4I1 IL5 IL7R IMPDH1 INSL3 IQCC
ISCA1 ISG20 KCTD18 KIF12 KIF3A KLHL41 LARGE2 LARP6 LDHC LIN9 LOC100049687 LOC100154423 LOC100510975 LOC100513741 LOC100516957 LOC100517161 LOC100520753 LOC100523789 LOC100524387 LOC100525346 LOC100621389-6 LOC100623035 LOC100623639 LOC100626048 LOC100626247
LOC100626731 LOC100627241 LOC100627632 LOC100738050 LOC100738134 LOC100738909 LOC102161330 LOC102167351 LOC396905 LRRC3B MACROD2 MARCHF3 MATCAP2 MBOAT1 MCT7 MEIG1 MEIOB MEIS3 MICAL1 MINDY2 MIP MISP MPP7 MS4A7 MSH6
MSS51 MSTO1 MTMR12 MYOZ1 NAPSA NEK3 NFATC4 NFKBID NGF NGRN NHSL3 NME5 NR4A2 NRP2 NTF3 NUF2 NUMBL ORC6 OSBPL7 P4HTM PACRGL PAOX PDE7A PDZK1IP1 PHACTR1
PIDD1 PLEKHB1 PLEKHG6 PLK3 PLPPR2 POC1A POLR3G POMC POP1 PPM1H PPM1J PPP1R11 PRF1 PRM2 PRR5L PRRG2 PRX PTGER4 PTK2 PTPN22 RAB37 RAD51C RAPGEF3 RASGRP4 REC114
REG3G RELB RGS3 RHBDL2 RND2 RNF122 RNF39 ROM1 RPS6KL1 RSPO2 SAMD4A SATB2 SCG5 SCP2D1 SEL1L3 SFR1 SH2D1B SH2D6 SIRPB2 SLC13A2 SLC24A3 SLC37A3 SLC46A2 SLC5A1 SLC67A2
SLF1 SMYD4 SNCAIP SOX7 SPHK2 SPINT1 SRP14 SS18L1 ST6GALNAC1 ST6GALNAC3 ST8SIA5 STC1 STK33 SWT1 SYNJ2 SYT3 TAF1C TBC1D10C TEAD2 TESC TEX9 TGM3 THBS3 TIFA TIGD7
TJAP1 TMEM117 TMEM216 TNP2 TNXB TRBV19 TSGA10 TSPAN18 TSPAN5 TTC12 TXNDC16 UBE2C UBE2T UPF3A UPK1B USHBP1 VPREB1 VPS50 VWA5A WASF1 YARS2 YDJC ZBTB34 ZBTB40 ZBTB49
ZC2HC1A ZDHHC1 ZDHHC13 ZDHHC8 ZKSCAN1-2 ZNF10 ZNF112 ZNF135 ZNF175 ZNF180 ZNF197 ZNF200 ZNF232 ZNF235 ZNF300 ZNF333 ZNF382 ZNF383 ZNF496 ZNF502 ZNF566 ZNF568 ZNF569 ZNF583 ZNF614
ZNF662 ZNF84 ZSCAN12 ZSCAN2 ZSCAN20 ZSCAN31 ZSWIM1 ZSWIM4

Genes annotated directly: confidence 0, Aarhus | confidence 1, Array; FAANG (195):
ACER3, ADAP2, ADCY5, ADGRA2, ADGRG1, ALG6, ALG8, ALPK1, ANKRD13C, ARHGAP31, ARHGEF3, ARL15, ASF1A, ATAT1, ATG2B, ATXN7L1, BCL9, BICRAL, BNIP2, BRPF1, BTBD7, C18orf25, C9orf72, CAB39L, CARMIL1,
CASD1, CBX5, CCDC82, CD86, CDK20, CDK7, CEP164, CFAP97, CHD6, CHIC2, CILK1, CMKLR1, CMTR1, CNNM2, COL12A1, CPNE8, CSGALNACT2, CTNS, CYP39A1, CYRIA, DCUN1D5, DDHD2, DENND6A, DIABLO, DIXDC1,
DNAJC8, DOP1A, DROSHA, EFEMP1, EIF4E3, EMSY, ENTPD1, EPB41L1, EPHB4, EXOC6B, F1SCQ0_PIG, FAM102A, FAM135A, FAM168A, FAP, FBXO42, GALNT10, GANC, GLS, GNG2, GPATCH2, GPR180, GUCY1B1, HACE1, HDAC4,
HDAC7, HELZ, HEPACAM2, HNF1B, HPSE, HS3ST3A1, INPP4A, INTS9, JAM3, JCAD, K7GSB8_PIG, KAT6B, KDM4C, LDB2, LIMK2, LOC100524144, LRR1, LUZP1, MAPK8, MCM8, MDN1, MFNG, MGLL, MINDY1, MOCOS,
MTF2, MTMR14, MTMR2, MTSS2, MYO9A, MYSM1, NABP1, NCEH1, NDRG1, NEDD1, NFKBIZ, NFXL1, NIBAN1, NIF3L1, NR1D1, NR2C1, NSL1, NXN, OSBPL3, PANK4, PARP11, PARP8, PDE4B, PDE9A, PFKP,
PHACTR2, PHTF2, PLEKHA1, PLEKHA3, PLEKHM1, PLIN1, PLSCR4, PPIL4, PRKCH, PTGES, PTPN12, PUS10, RALGDS, RAPGEF4, RB1, RBAK, RBM48, REST, RFWD3, RFX7, RGS5, RHOJ, RHOQ, RNF115, RNF152,
RNF2, RPAP2, RSPO3, SARM1, SEPTIN5, SGK3, SH3PXD2B, SLC2A3, SLC35E3, SLC36A1, SLC38A6, SLC38A9, SLC9A9, SNAPC1, SP2, SPRED2, SPRYD4, SRBD1, STK17B, STXBP1, SUPT20H, SUPV3L1, TATDN1, TBCK, TET3,
TFB1M, TMEM144, TMEM184B, TMEM192, TOR3A, TRAK1, TRAK2, TRIM39, TTC23, TTLL5, TTPAL, UCHL5, USP34, VHL, VTI1A, WDR12, WIPF1, ZC3H6, ZNF280B, ZSWIM6

Genes annotated directly: confidence 0, Aarhus; Array (86):
A0A287AP59_PIG ABCA5 ACOT9 ADAMTS2 ADCK1 APLP1 ARHGAP6 ARL11 ASNS ATP6V1G2 BCORL1 CCDC38 CHM CHRDL1 CIITA CLDN23 CLIP2 CNR2 CSPG4 CTNNA3 CXorf21 DHX58 DISP3 EEIG2 ENOX2
FBXL18 FBXO17 FSD1L FZD7 GFAP GFOD1 GGT5 GPC6 GPR173 HDAC8 HIPK4 KLHDC8A LOX LY75 MDGA1 MGAM2 MINDY4 MLKL MSRB3 MYO1G NPW OBI1 PAG1 PAQR7 PHF8
PHLDA1 PNPLA4 PPEF1 PPP1R3D PRAP1 PRICKLE3 PRPS2 PWWP3B RBM41 RPS6KA5 RPS6KA6 SLC22A3 SMC2 SORCS2 SOX13 SRRD SYTL4 TGFA TGS1 TREX2 TSSK4 TTBK2 TTF2 TUBB1 TULP4
VSIG1 WDR35 WNT5B XCR1 XRCC3 ZBTB37 ZNF142 ZNF182 ZNF2 ZNF449 ZNF674

Genes annotated directly: confidence 0, Aarhus; FAANG | confidence 1, Array (238):
SLC35B4, CRAMP1, MYCL, SLC29A3, ATG14, SNX30, SOX17, ANKS3, BCL6B, CD8A, CEP192, NUAK1, MTHFSD, ZBTB47, LOC106506400, SHQ1, PRKCE, UBASH3B, AMOTL1, FRY, DLG5, LEMD3, ZBTB39, MOB1B, JADE2,
TMED8, QTMAN, PRXL2C, SPG11, FKBP10, ESCO1, TNFRSF11A, SLC38A12, RIF1, MDM4, RASSF2, TNKS, NR2C2, DIP2C, VPS13A, ANKRD44, GFRA1, TRAF7, SYNPO2, AFG1L, SCAPER, BCAT2, MAP3K13, LRIG2, FBXL19,
IQCE, TCF4, P2RY13, KLF7, NME7, PRR14L, DDHD1, POLR3A, ZNF398, FAM89A, SPNS2, MCOLN2, ANKRD16, SLC10A7, STAT5A, XPR1, RC3H2, LIMD1, PRKAA1, SUFU, HIVEP1, TNRC6B, PCSK5, IRAK2, UST,
GUCY1A1, MPHOSPH9, PHC3, BMP4, LOC100513346, PGAP1, NOTCH4, ASCC2, PRKN, UBA6, STON2, ZNF445, ZZEF1, LRCH1, YEATS2, BICC1, NBEAL1, KREMEN1, BLTP3A, ZFPM2, ZNF329, CWF19L1, CDC14A, USF3, PEAK1,
RUBCN, KIT, NBEAL2, TBC1D5, PREX1, ATP10D, VSTM4, PCBP4, EIF2AK2, CBFA2T2, MPZL3, EPC2, SNX29, VASH1, FBXO39, ZSCAN29, DHX35, MALT1, ENTPD7, RIC8B, FLRT2, ZBTB6, FIGN, SENP1, FAM117B,
TTC39B, GPR137B, ZFHX4, ZFHX3, DOCK8, MFSD6, OBSL1, RAB30, DNAJB5, SESTD1, ANAPC1, MBD5, CEP350, MED23, ZNF292, PTAR1, KIF21B, LMO3, MICAL3, ABCC9, UNC5B, YPEL1, DCAF17, NIN, KDM7A,
ZMYM4, MXD1, PFAS, NPHP3, SETDB2, SESN3, ZNF572, BOD1L1, RHOH, POLH, DUSP10, BDP1, PALM2AKAP2, GPATCH2L, VAC14, ING3, PLXNC1, POC1B, LRRC40, SH3RF1, CEP295, A0A5G2R6Z1_PIG, HERC2, MLXIP, RASGRP1,
PDGFD, HELLS, HIP1, CTTNBP2, CTDNEP1, ZEB2, LOC102166678, FGD3, HHAT, SGCD, PTPN3, GPCPD1, SGCE, NAV1, RUFY2, AGO2, PTGIS, GLCCI1, ENO4, PRDM4, TMEM131L, LCORL, PLPP4, RICTOR, CARF,
ACTR3B, NAALADL2, RNF217, DLL1, TEP1, GABBR1, XRN1, DMTF1, PRKCA, DAAM2, TTI1, CDAN1, SULF2, MAPKBP1, KLHL42, CCSAP, LRCH3, TTC28, NHLRC2, GATAD2B, TPX2, RBL1, SEMA3D, KIRREL1, POT1,
GLIS2, F1S0K0_PIG, CLMN, HELB, IFT88, TATDN2, PLA2R1, SLC41A3, CNTN4, GTF3C4, CELF2, CCRL2, ZCCHC7

Genes annotated directly: confidence 0, Aarhus (130):
- CCDC152 (coiled-coil domain containing 152)
- TRIM59 (tripartite motif containing 59)
- LNX1 (ligand of numb-protein X 1)
- LOC100627762 (zinc finger protein 33B)
- CTSF (cathepsin F)
- S1PR5 (sphingosine-1-phosphate receptor 5)
- LOC100624559 (myomegalin)
- TONSL (tonsoku like, DNA repair protein)
- WDR54 (WD repeat domain 54)
- TMEM198 (transmembrane protein 198)
- TSSK3 (testis specific serine kinase 3)
- ABHD12B (abhydrolase domain containing 12B)
- COL4A5 (collagen type IV alpha 5 chain)
- FITM1 (fat storage inducing transmembrane protein 1)
- LOC100513779 (organic anion transporter 7)
- DMBX1 (diencephalon/mesencephalon homeobox 1)
- ZACN (zinc activated ion channel)
- SLC25A14 (solute carrier family 25 member 14)
- GPRASP2 (G protein-coupled receptor associated sorting protein 2)
- DNASE1 (deoxyribonuclease 1)
- RPGR (retinitis pigmentosa GTPase regulator)
- ETV7 (ETS variant transcription factor 7)
- SLC1A4 (solute carrier family 1 member 4)
- LOC100522787 (adhesion G protein-coupled receptor E3)
- LOC110259471 (macrophage-expressed gene 1 protein-like)
- QTRT2 (queuine tRNA-ribosyltransferase accessory subunit 2)
- TACC3 (transforming acidic coiled-coil containing protein 3)
- XPNPEP2 (X-prolyl aminopeptidase 2)
- LOC100520992 (protein ARMCX6)
- LOC100516891
- E2F1 (E2F transcription factor 1)
- MID2 (midline 2)
- H2AC1 (H2A clustered histone 1)
- SYT17 (synaptotagmin 17)
- SLC19A3 (solute carrier family 19 member 3)
- RAB7B (RAB7B, member RAS oncogene family)
- GNG8 (G protein subunit gamma 8)
- CENPU (centromere protein U)
- CTLA4 (cytotoxic T-lymphocyte associated protein 4)
- STX3 (syntaxin 3)
- CHML (CHM like Rab escort protein)
- SLC35G6 (solute carrier family 35 member G6)
- DDX25 (DEAD-box helicase 25)
- F1SPW0_PIG
- ZC4H2 (zinc finger C4H2-type containing)
- LOC102157639 (multidrug and toxin extrusion protein 2)
- MBLAC2 (metallo-beta-lactamase domain containing 2)
- OVGP1 (oviductal glycoprotein 1)
- GPR15 (G protein-coupled receptor 15)
- NIPAL2 (NIPA like domain containing 2)
- SYP (synaptophysin)
- AGBL2 (AGBL carboxypeptidase 2)
- LRRC23 (leucine rich repeat containing 23)
- ASB9 (ankyrin repeat and SOCS box containing 9)
- LRRC2 (leucine rich repeat containing 2)
- ANKDD1B (ankyrin repeat and death domain containing 1B)
- EML5 (EMAP like 5)
- DBF4B (DBF4 zinc finger B)
- PRIMPOL (primase and DNA directed polymerase)
- LOC100157935
- CKMT2 (creatine kinase, mitochondrial 2)
- AP1S2 (adaptor related protein complex 1 subunit sigma 2)
- RASD1 (ras related dexamethasone induced 1)
- ATP2A1 (ATPase sarcoplasmic/endoplasmic reticulum Ca2+ transporting 1)
- HJURP (Holliday junction recognition protein)
- A0A5G2QNQ5_PIG
- STARD6 (StAR related lipid transfer domain containing 6)
- TMSB15C (thymosin beta 15C)
- FAM237A-2
- TRIM32 (tripartite motif containing 32)
- AADAT (aminoadipate aminotransferase)
- ASIC4 (acid sensing ion channel subunit family member 4)
- KCND3 (potassium voltage-gated channel subfamily D member 3)
- SH2D1A (SH2 domain containing 1A)
- SUCNR1 (succinate receptor 1)
- GPR153 (G protein-coupled receptor 153)
- I3LV77_PIG
- ETAA1 (ETAA1 activator of ATR kinase)
- ALDH1A3 (aldehyde dehydrogenase 1 family member A3)
- FEZ1 (fasciculation and elongation protein zeta 1)
- RIBC1 (RIB43A domain with coiled-coils 1)
- ATM (ATM serine/threonine kinase)
- LRATD1 (LRAT domain containing 1)
- PYY (peptide YY)
- MAB21L2 (mab-21 like 2)
- ZNF570 (zinc finger protein 570)
- CDC20 (cell division cycle 20)
- FAM187B (family with sequence similarity 187 member B)
- PLCL1 (phospholipase C like 1 (inactive))
- FBXL8 (F-box and leucine rich repeat protein 8)
- ABCG1 (ATP binding cassette subfamily G member 1)
- SHMT2 (serine hydroxymethyltransferase 2)
- ERICH2 (glutamate rich 2)
- MCTS1 (MCTS1 re-initiation and release factor)
- DDIT4L (DNA damage inducible transcript 4 like)
- SLC9A7 (solute carrier family 9 member A7)
- HBE1 (hemoglobin subunit epsilon 1)
- SLC26A2 (solute carrier family 26 member 2)
- RAB40C (RAB40C, member RAS oncogene family)
- SYNM (synemin)
- A0A5G2QJF6_PIG
- MLC1 (modulator of VRAC current 1)
- CCP110 (centriolar coiled-coil protein 110)
- MYBPC1 (myosin binding protein C1)
- MYL4 (myosin light chain 4)
- SNAP25 (synaptosome associated protein 25)
- MTX3 (metaxin 3)
- ACTN2 (actinin alpha 2)
- LOC106504195 (zinc finger protein 286A)
- UCHL1 (ubiquitin C-terminal hydrolase L1)
- KLHL26 (kelch like family member 26)
- URGCP (upregulator of cell proliferation)
- AFP (alpha fetoprotein)
- PIM2 (Pim-2 proto-oncogene, serine/threonine kinase)
- GPM6A (glycoprotein M6A)
- ARHGEF37 (Rho guanine nucleotide exchange factor 37)
- GABRQ (gamma-aminobutyric acid type A receptor subunit theta)
- LRRC8D (leucine rich repeat containing 8 VRAC subunit D)
- FARP2 (FERM, ARH/RhoGEF and pleckstrin domain protein 2)
- NEK8 (NIMA related kinase 8)
- NOXA1 (NADPH oxidase activator 1)
- CFAP61 (cilia and flagella associated protein 61)
- MCC (MCC regulator of WNT signaling pathway)
- RXRG (retinoid X receptor gamma)
- PCP4L1 (Purkinje cell protein 4 like 1)
- GPRASP1 (G protein-coupled receptor associated sorting protein 1)
- EBI3 (Epstein-Barr virus induced 3)
- A0A5G2QST0_PIG
- PAPLN (papilin, proteoglycan like sulfated glycoprotein)
- ZSWIM9 (zinc finger SWIM-type containing 9)

Genes annotated directly: confidence 3, Aarhus; FAANG | confidence 2, Array (59):
FGL1 ALDOB PPIA ALDH2 AZGP1 PPIB APOC2 ITIH4 TMSB10 CCL16 PRDX1 RPS24 RPS6 CFI PDIA3 ACADSB SDC2 RPL4 HSP90B1 GSTA1 RPL8 UBB RPS5 ATP5F1A HSPA5
CLU RPS12 ACTG1 CYP2E1 HPD C8A RIDA HBB A1BG ALDH1A1 RPS9 MAT1A RPL19 APOC3 PCBD1 C4A ACOT13 CTSV FOLR2 CYB5A SUCLG1 SULT2A1 RPL6 ASS1 LOC100737768
RPL36AL SORD RPL5 CTSB CYP2C293 RPL34 CPS1 F10 RPL12

Genes annotated directly: confidence 1, Aarhus; FAANG | confidence 2, Array (243):
ABCG2A ABCG5 ABCG8 ABLIM1 ADD3 ADGRE5 ADGRG6 ADGRL2 ADNP AGFG1 AGL AIMP1 AKAP13 ANKIB1 ANKRD17 AP1G1 AP3M1 ARFGEF2 ARHGAP35 ARHGAP42 ARHGAP5 ARHGEF12 ARHGEF26 ARID2 ARL6IP6
ARRB2 ARRDC4 ATF6 ATF7IP ATOSA ATP13A3 ATRN ATXN2 BACE1 BAZ1B BCL7C BIRC6 BRI3BP C16orf72 C1QB C5orf51 CACUL1 CAV1 CCAR1 CCDC25 CCSER2 CDC27 CDC45 CDK19 CDS2
CEBPZ CFLAR CHP1 CNOT1 CNOT6L CPEB4 CPNE3 CPSF3 CREB3L2 CREBRF CSNK2A1 CTDSPL CUL1 CUL3 CYLD DAB1 DAB2 DCAF7 DTNB ECPAS EDNRB EMC4 ENPP2 EPB41 EPB41L4B
EPS15 ERAL1 ERC1 ERCC3 ETNPPL ETV6 EXOC1 EXOC4 EXOSC7 EXPH5 FBXO28 FEM1B FGD4 FGFR2 FHIP2A FNDC3B FOXO1 FUBP1 FYCO1 FYN FZD4 FZD5 GET4 GFPT1 GLG1
GLTP GNA13 GOSR1 GPR155 GSTA4 HGF HHIP HIF1A HIPK1 HMBOX1 HMGN4 HTRA1 IDE IFIT5 JMJD1C JOSD1 KCMF1 KLHL24 KMT2A KMT2E KYNU LIFR LIX1L LMBRD2 LPCAT3
LRRC58 LYST MAB21L3 MACF1 MAN1A2 MANEA MBNL1 MCCC2 MED13 MED13L MEF2A MKLN1 MLLT10 MPDZ MTR NAA25 NCOA1 NCOA2 NCOA6 NF1 NFIB NGEF NISCH NKTR NMT2
NR2F2 NRP1 NSD3 NUFIP2 OGA OSMR P4HA1 PAK2 PEX1 PFN2 PHF20L1 PIK3C3 PKN2 PLOD2 PM20D1 PPAT PPP1R12A PPP2R1B PPP3CA PPP3CB PPWD1 PRDM2 PRELP PRKAR2A PRRC2C
PTPRK PXK R3HDM2 RAB15 RAE1 RALGAPB RAPH1 RC3H1 RELN RGS16 RHOU RIGI RMND5A RNF13 RORA RPRD2 SH2B3 SHTN1 SIK3 SKP2 SLAIN2 SLC17A1 SLC30A1 SLC30A6 SLC35G1
SLC4A4 SLC7A7 SLK SMARCA5 STAB2 STRN STX17 SUZ12 SYNJ2BP TARBP1 TCF7L2 TEK THRB TLK1 TLR4 TMEFF2 TMEM131 TNKS2 TNS3 TPCN1 TPR TRANK1 TRAPPC6B TRPM7 TTC39C
UBA3 UBAP2 UBE2K UBE4A UBR4 UFL1 UGGT1 ULK1 USP24 USP25 UVRAG VCL VDAC3 VEGFA ZBTB44 ZC3HAV1 ZNF652 ZYG11B

Genes annotated directly: confidence 2, Aarhus; FAANG (337):
SGTA, TMX2, COX8A, LOC100525275, PINK1, UBXN6, MGAT1, MBD3, TMED7, VAMP8, HNRNPA3, TALDO1, CYSTM1, DDC, RPS13, DDB1, DBI, CTNND1, SMIM14, UBAP1, FGFR4, ARG1, SLC25A22, CLPP, PRKACA,
CD82, CFD, BBOX1, LOC100624891, RELA, MRPL4, HSPA4, SF3B2, PAIP1, MRPL16, NFU1, HNRNPH2, NDUFV1, F1SL35_PIG, REX1BD, SDHAF2, NPM1, COPE, TMEM258, CPN2, NDUFB7, LRP5, UBE2I, CLEC4G, CARNS1,
UQCRQ, PMM2, PNKD, LOC102166306, MAP2K2, CYCS, HNRNPUL2, COMMD9, PRR16, FBL, SENP6, CDC37, PRPF19, CANX, SIRT2, FARS2, NSA2, MTCH2, RPL18, CSRP1, PMVK, MRPL42, SLC67A1, STRAP, DNPH1,
CALM3, MUL1, ILF3, GATD3, CCDC124, PRXL2A, CAPNS1, VEGFB, SLC6A11, G0S2, SIRT3, EIF4G2, FOXRED1, LOC100737875, KIAA1191, RPN2, CSNK1A1, AP1M1, NAXD, DNAJB1, TUBA1A, RPS15, MAPKAP1, H2BC5, RHOG,
ETF1, ISOC1, TRIR, HSD3B7, MGAT4B, TPM4, PPP2CA, PTS, PPP1R14B, LMAN2, SAA4, MRPL40, ABCD3, MACROH2A1, UGT8, TSG101, TOR1A, IDH1, RARRES1, SNRNP70, CPT1A, IMMP1L, MACROD1, MRPL15, CTNNA1,
RAP1A, TAF7, SIGMAR1, RPS16, MRPL30, RHOC, NDUFB3, BORCS7, CERS4, TRAPPC5, PTBP1, GSTT4, PFDN1, LOC100524239, LOC100515394, OSBP, AP3B1, SLC25A39, LEAP2, SRP19, VAT1, SFXN1, PRDX5, ELOVL6, PSMD4,
B3GAT3, FOLR1, EIF2S2, CD151, TKFC, NDUFS3, KXD1, CCS, RAB8A, SUMO3, F1SHL4_PIG, SNRPF, FAM32A, NR2F6, ELOF1, ILF2, CWC15, GMFG, NAP1L4, POLR2I, SNAPIN, OSBPL9, EPS8L2, KCNN2, MICOS10,
CORO1B, GNS, CDV3, PRKCSH, RPL15, REEP5, LTC4S, R3HDM4, TPP1, PEX16, GLRX, MAN2B1, TXNL4A, LSS, EIF3G, AK3, NR1H3, IL6R, MRPL11, PTPMT1, CLTB, CHTOP, PSMC3, TIMM44, MRPL54,
DNAJC11, ESRRA, MFSD1, RNASEH2C, A0A287BKE9_PIG, DMGDH, POLR2E, PFDN5, CMTM8, FKBP3, RAD23A, BTBD2, BTF3, PPP1CA, ACOT12, ALDH7A1, FAM162A, CBR1, UBQLN1, F7, CHID1, LDHA, ERBIN, LOC100624700, PDLIM1,
HMGN2, PAM16, UGT2B31, DRAP1, TSEN34, SDS, DSTN, ZFAND6, MICOS13, RAB11B, VASN, DNM2, TMED9, F1SMF9_PIG, LOC100517145, MAT2A, UBC, LSM7, TPRKB, MPV17L2, MRPS33, PET100, GUK1, PITHD1, CISD2,
LRRC59, ATP5F1D, RNASEK, NDUFA2, ABHD17A, HACL2, RNF14, MRTO4, NANS, ARHGAP1, KHSRP, RNFT1, SDHC, YAE1, DNAJB6, VPS26B, ANGPTL4, PRDX2, TAF1D, PRELID1, HSPA9, RCN1, ALDH8A1, HTATIP2, PAIP2,
SLC38A3, TGFBI, MRPS25, GATD1, C18orf21, CACFD1, PHC2, MTA2, TECR, A0A5G2R9C4_PIG, COLEC11, C16orf91, UQCC3, YARS1, PDHB, HPF1, A0A286ZMY0_PIG, PBLD, LOC100519130, LOC100521680, STK11, PSMA1, SMIM7, NHP2, CDK2AP2,
DEAF1, SQSTM1, HNRNPM, NDUFA13, TBCA, CREB3L3, LAP3, FKBP8, NDUFA11, RBBP4, ZC3H11A, SYVN1, PGLS, IQGAP2, PSMD13, UBE2E2, LDHB-2, COPB1, POLD4, NFKBIB, MAN2A1, ELAVL1, PPA2, FKBP2, WDR83OS,
MCCC1, TRAPPC3, C2H11orf58, MATR3, CACYBP, F1RWB7_PIG, MRPL55, PAM, PRDX6, SLC15A4, YIF1A, ECSIT

Genes annotated directly: confidence 0, Aarhus; Array | confidence 1, FAANG (186):
LCK, POLR3C, KLHL20, CSRP2, REEP4, INPP5D, NT5DC1, ELOVL1, ZNF48, DOCK9, CSRNP1, EFNB2, AAAS, METTL25B, DTWD1, EIF2AK3, LRIF1, CEP76, SLC45A3, SPRTN, DENND4B, PROM1, AP4B1, DGKD, NIBAN2,
SEMA6A, EOGT, PCGF3, POLI, UBXN2A, RASGRP3, EMCN, B3GLCT, SNX25, COMMD8, ALKBH2, DBF4, FNTB, PHF23, HSDL1, PLAUR, NCF1, IFT22, TES, RPP30, CDKN3, TADA1, ZNF354B, CLEC11A, NSUN6,
CENPC, STIM2, C4orf33, FRZB, GNPTAB, KLHL5, TMED3, TTC27, LOC102164650, LOC100620521, CDH7, DNAJC28, PIK3C2B, ARHGEF1, LIMK1, TAF6L, ARL6, FBXO4, FZD6, MTA3, INPP5A, VRK3, ASTE1, VEGFC, APOD,
NOL6, DIS3, TSEN2, RBM38, ACSS1, EXTL2, SMC4, GRAMD1A, ZNF770, SHE, CREB3L4, SMG6, ARHGEF15, DUSP2, GLIPR1, TFEC, TWF2, VLDLR, CLEC2B, SLC26A6, MCUR1, RALGPS1, LRAT, ADA, SFXN4,
IMMP2L, KAT2A, CIB2, SH2D3C, MRAS, ERMARD, ATOSB, NUP42, RWDD2A, PTPN9, HEBP2, SNAPC3, RGS1, BRPF3, GSTCD, DUSP19, RGP1, LRRK1, STAP1, LYPD4, NPAT, TBC1D31, CA13, ADGRG7, HYAL1,
TTL, C3H2orf42, LRSAM1, LOC100516039, GABPB1, SOAT1, SCO2, ANAPC10, CAMSAP2, PKD2, VPS26C, ATR, NDC1, NT5DC2, SLC18B1, ZMIZ2, CNOT6, SYNJ1, GPATCH4, HECTD4, E2F6, NAGA, MFAP3, DLL4, PUS7L,
TATDN3, WDR25, CDH11, PMS2, GJA5, INTS2, TMEM168, ZNF250, NPC1L1, INPP1, KITLG, ARHGAP15, C1QTNF7, ITPR3, PEDS1, ARHGAP30, SLC25A12, ACKR3, PODXL, KRIT1, ITGA4, LRRCC1, CD3E, DIP2B, PRIM2,
RCAN1, PDE7B, WFDC1, KIAA1143, GTPBP4, LPCAT1, STX11, NDUFAF6, CFAP96, DOCK2, MAD2L1

Genes annotated directly: confidence 1, Aarhus (82):
A0A286ZLJ2_PIG, ABCD1, ARHGAP44, B3GNT2, BEX3, BRCC3, CBR3, CHST7, CXorf38, CXorf56, DDB2, DLG3, DMD, F1RQ46_PIG, F1RUF1_PIG, F1SBB9_PIG, F1SF34_PIG, FAM50A, FGF13, FGF2, G6PD, GAPDHS, GDI1, GEMIN8, GNAT1,
GNG14, GPKOW, GPR34, HAUS7, HMGB3, HTATSF1, I3L6E6_PIG, I3LH22_PIG, I3LKJ7_PIG, I3LQ36_PIG, I3LQC1_PIG, ITM2A, KCTD4, KIAA0040, KLF10, KLHL15, LOC100512727, LOC100522040, LOC100625049, LOC100625207, LRRC75A, MAGEH1, MPP1, MYH8, MYL3,
MYL6, NOP56, PAX9, PIN4, PNP, POLA1, PRCD, PRELID2, PRSS12, R3HDML, RAB3B, RNF113A, S100A16, S100A2, SEPSECS, SEPTIN6, SERINC4, SMIM13, SMIM5, SPOCK1, TBC1D25, TCEAL1, TMEM187, TMEM229A, TNFRSF9,
TNNT2, UBE2QL1, XCL1, ZFX, ZFYVE16, ZNFX1, ZRSR2

Genes annotated directly: confidence 1, Aarhus | confidence 0, FAANG (128):
A0A5G2QXZ6_PIG A0A5G2R996_PIG AARS2 ABRACL ADM AFF1 AIMP2 ALDOC ARL5B ATP6V0A1 B3GALT6 BCL7A BIN2 C6orf132 CALHM6 CCDC86 CCDC91 CCDC92 CD6 CDC42SE2 CDR2L CERCAM CLMB CREB3L1 CST7
CTBP2 CUL9 CYP4A21 DCUN1D2 DEF6 DEPP1 DHRS13 DOK6 DPH6 DRC4 DYNC2I2 E4F1 EIF2AK4 ENC1 ESR1 FANCL FBF1 FKRP GAR1 GZF1 HBEGF HGH1 I3LEF0_PIG ICE1-2 IGSF5
ITPR1 KANK3 KIF13A KMT5B LFNG LGALS2 LHFPL2 LOC100156231 LOC100513976 LOC100520117 LOC100520491 LOC100738479 LOC100738508 LOC102164731 LOC110255209 LOC110256581 LSM14B LYL1 MAP3K4 MAPT MDFIC MIDEAS MYL2 MYMK MYRF
MZT1 NFIX NPNT NUDT14 NUP37 PDGFB PDRG1 PELI1 PELI3 PFKM PIK3CB PLEKHA4 PLEKHA7 PLEKHH3 PMF1 PROSER1 PRXL2B PWP2 PYGM RALGAPA2 RFTN1 RPAP1 RRP12 SAMTOR SFTPC
SLC27A1 SLC35G2 SLC39A4 SMAD5 SNAPC5 SOX6 SPATA4 SUV39H2 SYNE3 TCF3 TCOF1 TEX30 TMEM53 TNNC1 TNNI3 TPCN2 TRAF6 TRIM45 TSC22D4 VMAC VWA1 WDR6 ZBTB12 ZNF12 ZNF213
ZNF470 ZNF691 ZNRD2

Genes annotated directly: confidence 3, Aarhus; FAANG | confidence 1, Array (24):
A0A5G2QBT0_PIG, AKR1C1, ATF5, C8G, DHRS4, EEF2, FABP1, GSTO1, HAMP, HSPE1, MT1A, PFN1, RPL10A, RPL13A, RPL21, RPL24, RPLP1, RPS18, RPS23, RPS25, RPS27, RPS7, RPS8, YBX1

Genes annotated directly: confidence 1, Array | confidence 2, FAANG (55):
- ABHD10 (abhydrolase domain containing 10, depalmitoylase)
- AK2 (adenylate kinase 2)
- ALPL (alkaline phosphatase, biomineralization associated)
- BABAM1 (BRISC and BRCA1 A complex member 1)
- BRD7 (bromodomain containing 7)
- CCT5 (chaperonin containing TCP1 subunit 5)
- CDC34 (cell division cycle 34, ubiqiutin conjugating enzyme)
- CDKN1B (cyclin dependent kinase inhibitor 1B)
- CHCHD5 (coiled-coil-helix-coiled-coil-helix domain containing 5)
- CHMP2A (charged multivesicular body protein 2A)
- CISD3 (CDGSH iron sulfur domain 3)
- CLEC4F (C-type lectin domain family 4 member F)
- CSTB (cystatin B)
- CTDSP2 (CTD small phosphatase 2)
- ETS2 (ETS proto-oncogene 2, transcription factor)
- FIS1 (fission, mitochondrial 1)
- GID8 (GID complex subunit 8 homolog)
- GPRC5C (G protein-coupled receptor class C group 5 member C)
- HMOX1 (heme oxygenase 1)
- HNRNPC (heterogeneous nuclear ribonucleoprotein C)
- IGFBP2 (insulin like growth factor binding protein 2)
- LRP10 (LDL receptor related protein 10)
- MRPL45 (mitochondrial ribosomal protein L45)

Identifier: BTO:0000759
Parent terms: is a digestive gland; is a viscus
